Organism: Homo sapiens
Source: MSigDB 2026.2.Hs, GO biological process

Members (39):
NCKAP1L, HLA-F, CD300A, ADORA3, SYK, LGALS9, SPHK2, LAMP1, VAMP7, FCGR2B, RAC2, GATA2, PDPK1, PLA2G3, SNX4, ITGB2, CEACAM1, STX4, F2RL1, STXBP2, CD160, FES, CCR2, LYN, KLRC2,
GATA1, CD84, FGR, GAB2, UNC13D, AP1G1, TAC1, SPI1, STXBP1, ITGAM, VAMP8, FERRY3, CD177, ADGRE2

Gene list: GOBP_REGULATION_OF_LEUKOCYTE_DEGRANULATION
regulation of leukocyte degranulation
Exact source: GO:0043300
